Organism: Homo sapiens
Source: Harmonizome dataset TISSUES Text-mining Tissue Protein Expression Evidence Scores (part 1 of 2)
Set type: tissue
Association: protein-tissue associations from automated text-mining of biomedical literature
Measurement: association by text-mining

Genes (4785):
BGLAP, INS, PTH, ZKSCAN7, ALPP, ALPL, ALPG, CS, IGF1, NOTCH1, CRP, DNAH8, BMP2, SHH, FBXO32, CALCA, ACAN, ZNF569, ALB, ZNF629, ZNF763, ZNF501, ASPSCR1, ZNF44, HOXD13,
MSLNL, BCL6B, ZNF436, MSTN, PRKN, GTF3A, MB, BBOX1, MYOD1, ACP3, DMD, MYBPC1, PLAT, HTN3, TNF, COMP, PFKM, YIPF1, MYOG, TNFRSF11B, LAX1, ACE, AKT1, GLI3, MMP13,
F2, MGAM, IL6, TBX5, BMP7, WT1, RUNX2, SOD2, COL2A1, TAC1, IHH, VEGFA, NOS3, SOST, LEP, KNG1, SPAST, KLF10, BCL6, CAMP, UCP3, MECOM, ZP2, MMP3, F8,
UBE2H, HBA2, CD34, ZFPM1, CST7, PYGM, IL1B, FGF2, TGFB1, TALDO1, SERPINC1, FGF4, PYGL, PYGB, REN, BCS1L, SOX9, PTHLH, TES, PDE8B, HK1, FGFR3, ZFY, F5, EXT1,
TBX4, MYH6, ZNF222, CAPN15, TSKU, ZNF274, PIK3C2A, ACHE, SPP1, COL1A1, FGF8, HOXA13, GLI1, BMP2K, INSR, SHOX, MLX, EXT2, BMP4, YIPF2, IRS1, CTCF, NIPBL, GDF5, MYF5,
HBA1, BAG2, TP53, EIF4EBP1, PABPN1, EGR1, VDR, CTSK, SLC12A1, FOS, LRP5, FGF1, CD68, COL1A2, SMUG1, TTN, CLDN16, UBE2S, VWF, HOXD11, PTGS2, SP7, ESR1, MTOR, ADAMTS5,
NF1, ZNF135, HOXD12, YIPF4, CAT, UBE2K, ZBTB16, ZFX, MMP9, GATA4, NOG, BCHE, PLG, NGF, KCNJ1, CSN1S1, PPARG, PMP22, TSPO, PAX3, CFL1, LMBR1, RDH11, AR, F3,
DYSF, TNFSF11, MSX1, MSX2, MMP2, FCF1, HADH, PRDM9, FN1, CBL, HYLS1, LPL, UMOD, IGFBP3, RPS6KB1, MDM2, TRIM63, PAX7, ATIC, CD4, GOT2, GNE, POMC, MYF6, MMP1,
SALL1, FGF10, TPM1, MNX1, LGALS4, RPS6, GLB1, WNT7A, UBE2D2, SHBG, COL10A1, GPX1, MDH2, CASP3, MDH1, H3-7, RAD18, PROS1, H3-3B, H3-3A, PLAGL2, EDN1, KIN, ZFP36, CARD16,
SMC1A, BDNF, ARL2BP, GPX4, SP9, EWSR1, CAPN3, MPO, GPX5, NPPA, HSPA4, TNFRSF1B, GLI2, ATL1, CHFR, GCG, CHAT, EGR2, SLC7A11, AMIGO2, KLF1, JUN, PRRC2A, AAAS, AVP,
PCNA, PTCH1, ADAMTS4, ATP2A1, BAG1, LMX1B, TIMP1, ZNF10, ZFP36L1, CD79A, FGFR2, NR3C1, MZF1, UHRF1, SP1, IL1RN, ZNF2, NTF3, HAND2, COL6A1, LMNA, AMPD1, FXYD1, NIPA1, PKM,
YY1, PITX1, AQP2, CNBP, PTN, TNNT2, DLL1, GFI1, ETV3, PRSS21, MUSK, PKLR, MCM8, TRIM15, GATA6, ZEB1, HK2, GDNF, GOT1, SRY, ADAMTS3, GAPDH, COPS2, TNC, TRIM26,
CASR, FGF23, NPLOC4, MPZ, ZNF41, UBE2N, DCN, ZIC3, TRIM10, HOXD10, UCP2, CCL2, TTR, PRG4, SRCIN1, SIK1, PPARGC1A, RING1, HIF1A, RNF4, KLF5, TRIM47, ZNF91, SLC16A4, SRMS,
EGR4, CDC34, PRDM2, TRIM28, NPY, GAA, MAZ, SLC16A3, F7, DKK1, CKM, TBX3, ZIC2, SALL4, ZIC1, CASQ1, ASPN, UTRN, FOXO1, IL1A, RYR1, CXCL12, BAX, TRPV1, ACRV1,
SPARC, PHF20, CA3, GATA2, TRPS1, KIAA0586, VIM, GTF2B, DLX5, LARS1, MYH2, DNTT, SST, ANAPC11, MYL1, SERPINE1, MED12, FGFR1, GATA3, ICAM1, KDR, ASRGL1, NPS, BGN, ENO2,
COL6A4P1, CMC1, ZC3H12D, TRIM25, KLF9, RNF11, ZNF81, RNF8, FLT1, PARP1, TBC1D4, EPHA4, EIF4G1, PF4, TH, MTHFR, MATN3, MYH4, IKBKG, ANKLE1, FMOD, THAP1, TFAM, FUS, ZSCAN1,
EN1, ZBTB14, ING3, TRIM24, ZEB2, MGP, SIAH2, EDNRA, EGR3, KLF4, SMC3, F9, ACVR1, ZFPM2, IBSP, COL9A1, EIF4E, CBS, CLCNKA, HOXA11, GPANK1, ZNF318, PVALB, ING2, BSND,
TCERG1, SYP, PER1, HDAC1, ANKLE2, CUL1, ZNF331, XPA, RPTOR, CD44, PDGFB, FRZB, ITGA2, DLX6, TBC1D1, TMBIM4, GH1, RBX1, NSDHL, BCKDHA, RARA, CLCNKB, SP6, UCP1, HIVEP3,
AK1, SKP1, TRAF6, MYT1, ZC3HAV1, HDAC9, ING1, RANBP2, BNC1, RNF32, NALF2, EVC2, CD36, IGF2, BRCA1, CASQ2, TF, FTL, SGCA, HOXD9, PGRMC1, MYRF, GUSB, UBA52, KMT2A,
RNF31, NCAM1, EDA, AQP1, PDYN, NMT1, EEF2, FBN2, FBXW4, MRAP, ZNF146, HIVEP1, FTH1, FMN1, UBE2G2, WRNIP1, NDUFS4, LCTL, CACNA1S, TRIM27, ZFP36L2, CRIP1, ZNF7, ZFAND5, ACTG1,
ANGPT1, GSTA1, MYL2, LBX1, RPS27, ATM, TP63, BARD1, MYH1, NCOA1, PHEX, ZNF350, BMP3, CTSB, LYZ, CHD3, GFAP, HHAT, GATA1, SIAH1, GREM1, SELP, PAX1, RNF168, ZNF266,
PROM1, IGFBP5, IFT80, SRC, SEM1, MBNL1, ZFHX3, FEZF1, ZNF74, HOXA9, HADHA, KIF5A, GSTA2, ROR2, PPARA, EPHB3, RGPD3, MTF1, CCN2, GSTA3, TRIM37, ATRX, SELE, KLF11, GSTA4,
RUNX1T1, ENO3, CYP4V2, NFATC1, ZC3H14, RNF41, ZFP1, FLNA, ESR2, MYL12A, ITGAM, IGHMBP2, PHB2, TBX2, ACTB, ALX4, MBP, PPT1, FHL1, PPBP, OSR2, PML, ANKH, CHRDL1, JMJD6,
VCP, CALM1, SIRT1, KLF6, DECR1, ZNF423, ATP2A2, TRIM9, TGFB2, MRPL49, TNFRSF1A, LMX1A, IL17C, PLAG1, TSPAN7, TNFRSF11A, ALAD, VCAM1, FEZF2, BRPF1, CORT, RNF115, DNM2, RASA1, HSPG2,
ZNF24, SLC2A1, COL9A2, CFAP20, CTSD, HIVEP2, ACACB, MUL1, IL10, CD59, NFAT5, TOE1, APOE, CNTF, TGFB3, IGFBP1, ZNF202, CALM2, PHF8, NEB, GCH1, AIRE, PEX2, CALM3, ZNF384,
ZNF189, F10, AMER1, AHSG, WNT3A, FABP3, GFI1B, CDH1, ANO5, USP7, ANK1, IAPP, OGDH, AKR1B1, PLA2G1B, IFT122, GAP43, HGD, IDH2, DAG1, ADRB2, SETD1A, HOXC11, PIAS1, TWIST1,
CA6, WNT5A, ATP4A, MON1A, AQP4, SPG11, TARS1, SMARCA1, MYOT, PNMA2, NGFR, NPPC, CP, FGF7, COX4I1, NOVA2, RNASEH2A, HRAS, CXCL8, MMD, CTSS, ZFR, PIN1, ZFP57, HMGA2,
CA2, VCAN, GDF6, HMOX1, ZNF16, CLEC10A, NDUFB8, FLNB, ATP12A, CLEC3A, ZC3H12A, MATN1, KAT2B, GSR, MAG, SMARCA4, MPIG6B, CNOT4, RPS19, RBCK1, TRAF1, RNF19A, GHR, SMN2, NRF1,
CREBBP, SCARB2, LIPE, PLAGL1, ZNF45, PIAS2, FST, ZNF496, GJA1, BPTF, ZNF711, CDKN2A, FSD1, HTR1A, MYH3, LDHA, KAT6A, SMARCA2, BMI1, LRP6, PTH1R, SETDB1, APOB, CLEC2B, IKZF1,
RLIM, CALCR, STAT3, CCNA2, ADM, ING5, ZNF212, G6PD, CLDN19, ZNF133, RALA, CTSC, ZNF3, GAD2, SHOX2, ZFYVE27, CILP, SETD2, CBX5, HGS, CA10, UST, CTRL, COL5A1, HSPA1A,
SCARB1, FOXO3, ZFHX4, ZNF33A, NMS, MRPS7, SMN1, MTM1, CDH2, ISL1, PNPLA6, TACR1, ZNF804A, APTX, CCND1, HOXC10, ACTA1, GATA5, BMP6, RIMS4, MEPE, ZNF708, SF3B4, SERPINA2, PORCN,
SIX1, RNF144B, MET, MMP14, RETN, ZRANB2, ZBTB17, TLR4, DCPS, SACS, KAT7, YIPF7, MAPT, RPL34, CRYAB, BSCL2, FAM120A, MAPK14, ZXDA, UBD, ATMIN, SEMA3A, IARS1, EGFR, TRAF3,
ELANE, SDC3, KAT6B, KLF13, IFITM5, CDKN1A, SLC14A2, ZFAT, RBM4, ZNF407, TNNT3, TIMP2, THY1, CTSL, FXN, XG, DEAF1, YIF1B, HSP90AA1, EPB41L1, GLIS3, ZNF300, LEPR, SNAI3, PGF,
VEZF1, ALK, MEAF6, QDPR, PLAU, EPO, SGCG, AKT2, ING4, REEP1, CXCL1, DPF2, EEA1, NDUFS7, B2M, TPM2, RTN4, CDKN1C, A1BG, RBBP6, DDR2, WNT1, ZNF667, AFP, LAMA2,
SIX2, ATXN3, ARPP21, FOXC2, SPG7, GREM2, CXXC5, TARDBP, ZBTB32, RNF13, ZNF18, DYNC1I1, OR4F29, SMAD3, EVC, MKRN1, TLE5, FGD1, ZNF43, RCHY1, GAN, RNF114, ZNF587, IL2, SGCD,
TAX1BP1, BMPR1B, COG2, CPN1, PITX2, MYEF2, ATP11A, PRB3, ADGRV1, SLC27A1, ADAM12, CSF2, EFNA5, FUT2, OGN, SOX6, APLF, HOXC6, KRT86, HOXB8, UBE2A, LRCH1, ACKR1, TBCA, CDH5,
ZNF521, GJB6, SOX5, PTGER4, BMP5, IRS2, GARS1, PLN, RNF7, ATP2C1, EIF2S2, OPRM1, PEX14, SOD1, LATS2, AMD1, CYGB, RAPSN, LSS, ZBTB20, SPART, COL9A3, WNT16, FBN1, ZNF346,
RNF6, NUP153, PEX12, CTBP1, WDFY2, RAC1, TRPV4, HMGB1, MBNL3, MEF2C, SCN10A, KLHL2, HOXC9, SLC17A5, CAPN2, ZNRF3, UBE2L3, NES, ZNF76, CTCFL, GGT1, ESCO1, ZNF28, UBR5, RBAK,
SERPINF2, ELOB, SF3A2, ZMIZ1, SRF, WBP4, L1CAM, ZXDC, RAC3, GGA1, CLDN14, RFXANK, TRAPPC9, CALB1, TRIM21, SH2D3A, PTBP2, MAPK3, ZNF19, KLF2, XPO1, PER2, ANXA5, CNMD, TRH,
TBP, MAP1LC3B, FBLL1, TCEA1, CLEC3B, CREB1, TFPI, XIAP, COL11A2, ADA, LATS1, ZNF25, AP5Z1, BRD1, ZNF35, ZNF174, ZNF248, EBF1, VPS36, SP8, IGFBP2, PEG3, PLEK, CCR5, FOXP2,
TOPORS, PJA1, ZNF253, GALNS, HTRA1, PRDM1, BMPR1A, SMAD2, NOS1, MYH7, ATF4, ZNF143, LYAR, CAV3, EGLN2, DPT, NEDD4, LOX, LSM11, FBF1, PRTN3, UBE2V2, ZNF302, ZNF30, ZNF182,
SUPT4H1, WASHC5, SMAD4, KDM1A, NEIL1, RCAN1, LDB1, ZKSCAN3, NTF4, DAXX, DYNC2H1, SLC5A4, NOX4, LCK, WNT10B, PSMD4, FOSB, SNRPD1, GLUL, CTBP2, TEF, UBE2E3, PRDM5, CISD1, HAS1,
EIF2B5, HPR, PHF14, RAG1, PDXK, INSM1, REST, NF2, COX5A, APOA1, KDM3B, MSL2, ZNF34, FAAP100, SMO, PAX2, CST3, MMP7, MLLT6, HSD11B2, ZNF181, DAO, RNF112, FRMD6, GDF2,
RLF, GALNT3, SOCS3, THBS1, ZNF638, ZNF169, B3GAT1, FOXP1, ZNF674, SKAP2, AFG3L2, IGF1R, PCGF2, BTBD9, NFX1, IGLV2-8, ZNF224, REL, DPF3, ZNF23, AGER, KLK1, LSR, ZNF367, FBL,
KLHL31, RARS1, ZNF469, COL11A2P1, CDAN1, ADO, CUL7, MMP8, ADRB1, GNAS, DDIT4, TRIM8, NDUFS2, APPL1, CABIN1, RREB1, MFN2, ZNF461, NGDN, SPTA1, ID1, TFRC, JAZF1, BECN1, ATF3,
MEIS1, TRAF2, PHF3, PTPN1, WIPF2, CASP8, ADCY2, NUTM1, ZNRF1, TBX15, SH3BP5, RB1, RTN4R, TNNI3, RUNX1, GC, RNF135, H4C16, CLCN1, HFE, SCN4A, TAF15, HSPD1, ELOVL6, ITGA2B,
PFN2, CHRNA4, CLEC2A, THBD, SNAI2, MBD5, ZMYM3, BCL11A, CXCR4, NCR3, METTL13, RNF10, AMFR, ALLC, CASP9, CNOT8, LDHB, MEFV, PPARGC1B, GHRL, CREB3L2, PHF6, CUL5, OVOL1, LGI4,
TRDN, GNRH1, PHF21A, FSTL3, CIZ1, SLC51A, MMP12, ZBTB35, PRRX1, HNF4A, SULT2A1, UBE2E1, ZBTB7A, RSPO2, BBS2, CUL3, GGH, ELOC, COL3A1, MMP10, RBPJ, EIF2AK3, PGK1, NPPB, IFNB1,
ZNF140, KCNK6, POLI, SH3RF1, EPC2, H4C3, H4C2, H4C1, H4C6, H4C5, H4C4, H4C12, H4C11, H4C9, H4C8, H4C15, SELENON, UBE2E2, ZHX1, TRIM17, H4C14, TYR, ERBB3, ZC3H12C, H4C13,
ACVR2B, CYP27B1, ANGPT2, TRIM36, CUL2, HLA-DMA, RFFL, CYP26B1, MTNAP1, TRPC7, TGFBR2, KITLG, ZNF165, SP100, PAM16, SLC2A4, TRPV5, TAF3, FBXW2, STK11, EIF2S1, CAND2, LIX1, UBE3A, LIG3,
PRDM16, SLC4A4, NT5E, RET, PRL, NOS2, EMD, SALL2, MAEA, THBS2, UHRF2, PTGS1, SMAD7, CDC42, DNMT3B, CHRFAM7A, MAP2, RXRA, GDF10, RAG2, UBE2G1, TRIM60, LBR, MMP11, RPS6KA1,
OMD, BMP1, SQSTM1, CCN1, GLS2, UBA2, EVX2, KLK3, CAST, BSX, ZNF333, S100A9, ZNF219, WNT9A, ZNF85, KLF3, SIN3A, CSF1R, CSRP3, PHOSPHO1, LNPK, KCNJ11, HNRNPU, ZSCAN10, TIMM22,
C3, SMAD6, IL17A, PATZ1, NCOA2, GPR22, VIP, TBX1, MAPK8, GSK3B, TWNK, HLTF, ZC3H11A, MID2, RNF43, MORC2, ZHX3, HAND1, BCOR, WIZ, MECP2, ZFP82, COL6A2, NCBP1, ZNF263,
ZFP90, CD163, ZNF37A, OSTN, NOCT, DBH, ADIPOR1, MLANA, SUFU, H2BC26, H2BC18, BNIP3, GGA2, WDR5, AQP3, H2BC9, RAD21, COLQ, H2BC5, LUM, PCYT1A, SGCE, ZNF195, AMPD3, LMO2,
EP300, KLF15, SLC12A3, ZNF397, ZNRF2, GAL, HLA-C, CD40LG, PPP1R12C, H2BC1, RPL5, JAK2, ZNF175, ZAR1L, HSF4, PDHX, MYB, ZRANB1, PIDD1, FKRP, PRKAR1A, FUT3, KL, DPP4, TPI1,
ZNF20, CBLC, ZSCAN26, CHKB, DMRTA1, NPR1, HP, CRH, FGF21, WNT5B, IDH3B, ZNF256, ZSCAN16, SHKBP1, DDX19B, HEY1, CALD1, MME, ADAMTS16, GJB1, DNMT1, PPP1R12A, TCF12, POSTN, CD5,
ZNF184, GBA1, PLIN1, ERBB2, IRF2BPL, H2BC7, H2BC4, PTEN, DOCK6, SCAND1, MFF, RYR3, SGO1, IKBKB, GRHL1, PDPN, MAVS, EGF, WNT6, IRF3, ACKR5, ZFP28, DCD, ZIC4, ZNF214,
CPSF1, HGF, TERF2, RUFY1, GAST, MC1R, UBE2D4, CCDC62, RCOR1, RNF126, GPI, RPL11, THRB, MCOLN1, DVL1, GSN, MYT1L, KLF17, UBR1, ZNF121, DICER1, ZNF215, ZNF217, ZNF148, CCDC34,
VEGFB, SAA1, OXCT1, SERTAD3, ZBTB7B, CWC15, ZNF431, TIMM10, REPIN1, CFD, SGCB, GLIS2, GGT2P, MTF2, ZDHHC3, RIMS2, PTGES, SMNDC1, TBXT, RAB3A, RNF38, GBE1, MTR, JAML, WARS1,
TGM1, ZFYVE1, YY2, KAT5, CYP26A1, NOTUM, MITF, MEGF6, ZMAT3, CKMT2, RBFOX3, MATR3, LDB3, PCGF6, ZBTB5, HSPA8, EMP1, SOSTDC1, CAPNS1, PGR, ZNF106, CKAP2, SALL3, FOXO4, TRIM55,
TUBA1A, TREH, METAP1, MATK, TIPARP, EVI5, GUCY2C, BTRC, PIAS4, ALDH1A2, ZKSCAN8, PGAM2, ZNF177, BSN, AVPR2, HDAC2, MEN1, ATP6AP1, MCAM, COL11A1, ZNF516, NR5A1, IVL, COL6A3, NFKBIA,
ANKFY1, FLT4, NRP1, KHDRBS3, LPA, EFNB2, BIRC2, SDF4, ZNF382, PRIMA1, UBE2T, ESCO2, VCL, FLNC, HIC1, CNTN2, DRD2, COG5, CAV1, XPNPEP1, RNF20, RRM1, TNXB, CHRD, NDUFS3,
SLC25A29, ADAMTS14, TMTC1, HDAC4, WNT2B, CRTAP, LIF, WNT11, EPHA7, ZNF33B, NFXL1, TRIM40, SZRD1, FAAP24, FGFR4, PTGDS, FANCD2, GLIS1, SERPINB6, FBP1, MLC1, BNC2, VASP, LDLR, CHN1,
DKK2, NR4A3, SFRP2, CANT1, PRC1, FGF9, UBE2I, CDC16, ECI1, ATXN2, KLF16, KNTC1, PHF1, LST1, NELL1, IMMT, ARHGDIA, EFS, FGF6, ZFYVE26, DEGS1, CHRNE, RIMS1, AHR, IFT172,
PAPSS2, NKX2-5, RARB, ARHGAP31, SCN3A, HAS2, SNAI1, CARS1, PTPRC, CHRNA1, DCX, NME2, TCHH, USP5, JADE1, PAPPA, P3H1, ARHGEF12, AP2A2, TRPM6, BEST3, BCL11B, CNR1, FLG, ACO2,
TXN, CTNNB1, ELL, H2AC20, AEBP2, H2AC18, H2AC19, SEBOX, CD40, NPR2, PIKFYVE, GHRH, CD6, CKB, GPR83, FHL2, HDAC8, GJB4, TNNI2, PTCH2, THRA, LIM2, MEF2A, TWIST2, MRI1,
ZFP3, SCN8A, ZNHIT1, RPH3A, RNF139, ACP5, ACTC1, CACNA1F, DDB1, PNPLA2, CD99, MARK3, CDK4, SCEL, DES, MPEG1, AMY2A, AIF1, FAN1, RC3H2, FANCA, PTBP1, MYOM2, IL3, NTSR1,
DDC, LIPC, UTS2, TMEM132D, TRIM61, FBXO17, SOX2, ZNF467, RNF32-DT, ZBTB7C, CYCS, NAAA, PRSS50, EPYC, MYL3, ZNF207, SLN, FSCN1, H2AC11, IRF6, MARS1, CTNNA2, DBF4, SUZ12, FASLG,
PAX9, JAG1, TSC2, FOXM1, NHS, SLC16A1, TAP1, ZNF470, SLC25A32, SFRP1, GRN, ZNF117, ZNF593, ZNF599, ZNF426, EMX2, KIAA1958, ZNF57, ZKSCAN2, ZNF821, EMC2, ZFAND1, PCGF3, SMIM7, ZSCAN20,
ZNF714, ZNF282, ZNF630, ZNF223, ZNF141, LEMD3, F2R, GRIN2B, NANOG, TNFAIP3, IFNG, S100B, ELAVL1, ZNF410, OR10T2, FAM3C, MLLT1, IGLV2-14, VEGFC, CBFA2T3, PARG, KIF1A, BIRC5, CCR2, TRIM31,
MBNL2, NDRG1, AMPH, PGAM1, NAMPT, SPRY1, HEXA, MDK, AGPAT2, POLH, PIGY, BMPR2, DYNC1H1, UBE2M, STPG1, TXNRD2, GPR176, FBXO42, CFB, ZNF277, CHAD, ENO1, CANX, ZDHHC23, PRNP,
EFNB1, KDM2A, TGM4, PKDCC, PTGIR, TNMD, RNF40, GET4, BPGM, BCO1, TUT7, ROS1, UIMC1, DOK7, NOM1, SUGP1, IL4, MACROH2A1, HMGCR, TPRG1L, ANKRD2, RTN2, GDAP1, NTS, NME1,
ZNF429, ZNF138, ZNF134, SPACA5B, RFPL3S, RFPL3, RFPL2, FABP4, PDZD8, CHAMP1, PRXL2C, MTMR3, RAC2, SCRT2, BCL9, TANK, ZPR1, SLC26A2, C11ORF48, ZC3H12B, GCM2, NUMB, PRX, FICD, ENPP1,
ZIC5, HIP1, LNX1, DUS4L, NRG1, DMRT1, BMX, ZNF236, FASN, DUSP6, BET1, ALOX5, TIMP3, CHD7, HINT1, NR3C2, MCM10, AGTR1, HSPB8, MYH8, STAP2, H2AC14, H2AC7, CHRDL2, H2AC12,
MIB1, H2AJ, RNF14, ZNF22, ADIPOR2, SOCS2, HOXD8, TRIM69, MACROH2A2, TUT4, TAL1, MID1, GLS, PCNT, RELA, ACVR2A, ZNF320, PHF13, TOP1, CACNA1A, PLIN5, H2AC17, SIX3, IL18, H2AB1,
H2AB2, RFPL4A, H2AZ2, TMEM154, LEF1, IGLV3-9, AGAP2, NONO, ATG12, WWP1, NBPF1, IDS, SMARCA5, PTS, PRPF40A, WTIP, PPIG, FGA, CLPP, PRKAB1, CD19, TRIM32, ID2, TRAFD1, RNF141,
DCAF17, IDH3G, LDHC, TOP3A, FKBP1A, ZNRF4, BAZ1B, DNAJC15, CREM, SMURF2, H2AC8, H2AC4, FAT1, RAI1, PER3, SELL, PPP3CA, ZNF706, NCOR1, ARAP2, RNF25, LTF, KNL1, DTNBP1, VSX2,
ERH, PBX1, ZNF180, HDGFL1, EOGT, USP19, HOXB6, SHPRH, ULK1, RPL37A, DIDO1, ZFP2, TRIM39-RPP21, LARGE1, CPZ, ZNF695, ZNF232, MT1A, FOXD3, GABARAPL1, TRPC4AP, NVL, TNFSF13B, IL11, PRODH,
PTER, GYG1, MEIS2, PISD, ZNF652, LRRC41, TRAF7, TCAP, COL18A1, PON1, RPL12, MYNN, HDAC3, NEFH, CYP2C9, APOBEC2, SERPINA5, CYP20A1, MTA1, ZNF200, MCM7, SHC2, SIX4, S100G, IDUA,
GZF1, TSG101, LHX3, MLYCD, CTNND1, ASPH, IGLL5, FZD1, APOBEC3G, MN1, CSF3, SERPINH1, MSL3, IDH3A, NCBP3, MYC, FGF18, HSPB7, CRBN, DIABLO, ZBTB1, DPCD, SKI, IDH1, TNXA,
MAP9, ZFYVE16, LCA10, SLC34A3, ARMC7, CD3D, CRAT, PENK, FAM53C, TFE3, IRX1, PRMT3, SPTB, HOXB2, MEOX1, MARS2, KLHL27, MEOX2, SLC29A3, THPO, ZFHX2, MMP23B, MYH13, ZNF26, SMIM21,
APP, IGDCC3, ZNF235, GPATCH1, PRPSAP2, KIF3A, LMNB1, BCR, ZBTB33, COL7A1, CLOCK, ZNF675, NAT10, BCL2L11, MAPDA, TOR1A, GFPT1, ZFP91, VIL1, SMOC1, PTPN11, EEF1A1, IFNA2, VGLL2, VPS13D,
DNPH1, GSAP, AMELY, AP1M2, SLITRK1, FIS1, IRF2BP1, NME1-NME2, NFYB, SRPRA, KDM5A, MCM2, RSF1, ZNF703, BAMBI, WHRN, NFIC, TYRO3, MFN1, MYLK, CR1, RC3H1, HNMT, TNNT1, NFIX,
MIB2, PRSS3, NMU, STK16, PSMA7, ARID1B, VAV1, TRAF5, HBG2, ELP1, FLI1, PHF11, HSPB1, NAA60, UBE2B, RBBP4, ZFP42, ACOT7, KRT7, RNASE3, TYRP1, E4F1, CDY2A, PLCH2, CARD17P,
RPAIN, DNLZ, C4orf17, HOXC8, ZSCAN12, CHRND, AMH, PGM1, KLF7, NAA20, VPS41, AP4S1, SNRPA, COL17A1, ZNF484, IGFBP6, MARCHF11, GFER, NCS1, ETV4, BTK, PCLO, ZNF425, RNF34, ZNF780B,
ZNF460, HDAC6, ODC1, ZNF32, AP2M1, PCGF1, FTO, RNF121, NAA40, ZNF48, ZNF525, ASB12, ZYX, LORICRIN, GPC6, HBB, CCL3, CRK, MBTPS2, AKT3, RBM14, KLK8, CD38, ATP1A3, SRR,
CHD4, WDR20, ZHX2, PLEKHG4, AQP6, HMOX2, EGLN3, C17orf67, PIAS3, TCF4, CLDN11, ZNF750, RIPK1, HSCB, SF3A1, SPG21, PPAN, CUL4A, DPH2, BMP8B, PEX10, LIPG, CSF1, ERCC6, RRM2,
EIF6, LCOR, SARS1, ZBTB18, SOD3, ZBTB38, PDZD7, ERAS, SLC25A4, TIMM9, ILK, FUT4, ENDOG, RPP21, CLCN7, TGFBR1, RANBP1, SEPTIN9, NSD2, SCX, BCL2L1, DYNLL1, OSCAR, VPS37A, HDGFL2,
WNK1, PDSS2, HSD11B1, BICD2, UBR7, ZNF239, ZNF233, ARHGAP1, GDF7, CCNQ, SMURF1, CUL4B, COMT, SETX, ADORA2A, ALDOA, TTC21B, FNDC3A, A4GALT, EZR, NKX2-1, CLCA4, SLC50A1, SERPINF1, UBIAD1,
PDE5A, TLR2, BARX1, CALB2, CSTF1, FLT3, CYP4F22, AMELX, KLK7, VARS1, LIFR, SATB2, POGZ, ZNF639, HAPLN1, CYS1, TRIP6, MANF, VEGFD, CMA1, CHI3L1, GRB2, LRRC15, OPA1, MYLK2,
HPX, ESAM, AXIN2, SCRT1, ATG5, CHRM1, GLYATL1, HSF1, ZFP64, PMEL, SUMO1, TP73, ARF1, BDKRB2, ADCY6, BSG, DPH3, EXTL3, ZNF761, IL6R, ZBTB34, ZNF468, ADSL, EBP, SOX10,
PPARD, ANOS1, DMPK, KLF12, AQP7, VHL, GYS1, TSHZ3, CTSH, PLP1, CACNA1B, RNF180, INA, LUC7L2, STIM2, NR2C2, CD7, PIK3CG, RBP4, CTPS1, LSM4, SCD, ZNF415, OR13G1, RNF103,
HOXA10, PCSK6, TLE1, MTMR2, ASIC1, SAP30, FAM20C, SECISBP2, ZNF75CP, USP6, PBX2, IVD, SHB, TRPV6, FMR1, RPGRIP1L, NOL3, USP16, ASAP2, CXCL5, HRH1, CREB3L1, SLC1A2, CROCC, FECH,
MCAT, TRADD, UNG, DUX4L8, GPC3, DDHD2, MED31, OSR1, CYTH1, SIRPA, NFE2L2, ZCCHC12, ZBTB6, NKAPL, MAF, CRLF1, WDR19, NUCLEOLIN, HEY2, KRT20, C1QTNF5, SYN1, SUV39H1, USP14, TFG,
ITGA3, GYPA, ZBTB10, CLCA2, EPOR, SFRP4, POLR2I, RGMB, SEMA4B, PRMT2, TFAP2A, EYA2, ZCCHC14, CSPG5, CYREN, APOLD1, APOC3, LRPAP1, MAP4K5, NAB2, TENM4, STC1, EXTL2, ADAMTS2, RGMA,
MBTPS1, RNF17, LY96, CCN6, EDNRB, CASK, MED18, ZNF80, FGF19, ETS1, ARSL, USP13, PRAMEF20, PAX6, IFNA1, PDSS1, KRT5, ABCC2, MAP1S, ZNF334, GAS1, ADH5, NME8, MTBP, CNTFR,
RSPO1, SPSB1, HTR3A, ITM2B, SLC8A1, FSCN3, LDHAL6A, NRL, EDN3, STAB2, HSPB3, RPL37, USP28, OGT, PXN, NANOS1, DYRK1A, AKAP13, EHMT1, ST18, JMJD1C, TMEM129, OCEL1, RNF212, KRABD4,
DZIP1, HLA-A, PMP2, TNS1, SNAPC1, OR1J1, UBOX5, SLC67A1, MYBPC2, SPRY2, KCNS1, EMG1, ARHGAP28, ST8SIA2, ZNF71, AGFG1, BACE2, PC, ACVR1B, DDIT4L, PAFAH1B1, ZNF75A, SERPING1, HLA-B, NOTCH2

Gene list: limb
1. One of the projecting paired appendages (as wings) of an animal body used especially for movement and grasping but sometimes modified into sensory or sexual organs. 2. A leg or arm of a human being. (BRENDA Tissue and Enzyme Source Ontology, BTO_0001492)
